Organism: Homo sapiens
Source: Enrichr library Virus-Host PPI P-HIPSTer 2020
Set type: human proteins that interact, or are predicted to interact, with a virus or viral protein
Resource: http://phipster.org/

Genes (34):
ARHGEF4, B2M, BRCA1, CD8A, DPPA5, EGFR, ELAVL1, ESR1, EZR, FN1, GRB2, HNRNPK, IGF2BP3, ITGA4, MSN, OOEP, PCBP2, PDIA2, PFAS, RAD23B, SQSTM1, SRC, STAT1, STAT3, SUMO1,
SUMO2, TARS1, TP53, TRIM28, TXN, UBC, UBD, VARS1, VCAM1

Gene set: Human papillomavirus 116 E7 protein
